15919778-Table2
Homo sapiens, Harmonizome dataset GeneSigDB Published Gene Signatures

Study: PMID:15919778
Link: http://genesigdb.org/genesigdb/signaturedetail.jsp?signatureId=15919778-Table2
Set type: PubMedID
Association: gene-PubMedID associations by PubMedID of publication reporting gene signature
Measurement: association by data aggregation

Genes (38):
ACTN3, BGN, CACNG5, CDH1, CDKN1A, CLCF1, DDX54, DIO2, DNAH5, DNMT1, DYNLL1, EIF4EBP2, EMCN, FCER1G, FCGBP, FRY, H1-0, IFNGR1, IL4I1, IL4R, IL7R, ITK, LGALS7, LRRFIP1, LTF,
MAD2L1, MAPK1, MARCHF7, NCAM1, PITRM1, PRTN3, PSMC4, RBM25, SIN3A, STC1, TPR, TSHZ2, VNN3P
